GO term: positive regulation of meiotic cell cycle process involved in oocyte maturation
Species: Sus scrofa
Database: Gene Ontology annotations
Description: Any process that activates or increases the frequency, rate or extent of meiotic cell cycle process involved in oocyte maturation.
Identifier: GO:1904146
Synonyms: up regulation of meiotic cell cycle process involved in oocyte maturation; up-regulation of meiotic cell cycle process involved in oocyte maturation; upregulation of meiotic cell cycle process involved in oocyte maturation
Parent terms: is a positive regulation of meiotic cell cycle; is a positive regulation of cell cycle process; is a regulation of meiotic cell cycle process involved in oocyte maturation
Regulates: positively regulates meiotic cell cycle process involved in oocyte maturation
Aspect: biological process
Evidence codes: IMP mutant phenotype

Genes annotated directly (5):
- MASTL (microtubule associated serine/threonine kinase like): involved in, IMP PMID:23843240
- AURKA (aurora kinase A): involved in, IMP (part of phosphorylation) PMID:18614302; IMP PMID:20662813
- CDK2 (cyclin dependent kinase 2): involved in, IMP PMID:15750306
- PRKAR2A (protein kinase cAMP-dependent type II regulatory subunit alpha): involved in, IMP PMID:22674394
- CDC20 (cell division cycle 20): involved in, IMP (happens during meiosis I cell cycle phase) PMID:18753608
